# Depression (part 1 of 2)

Organism: Homo sapiens
Source: Human Phenotype Ontology gene annotations

Frequently experiencing feelings of being down, miserable, and/or hopeless; struggling to recover from these moods; having a pessimistic outlook on the future; feeling a pervasive sense of shame; having a low self-worth; experiencing thoughts of suicide and engaging in suicidal behavior.

Genes with this phenotype in their diseases (464):
- SEC24C: 22q11.2 deletion syndrome (ORPHA:567, occasional)
- SEMA4D: Primary sclerosing cholangitis (ORPHA:171, occasional)
- MICAL1: Epilepsy with auditory features (ORPHA:101046, very rare)
- GNRHR: Normosmic congenital hypogonadotropic hypogonadism (ORPHA:432, frequent)
- CEACAM3: Cystic fibrosis (ORPHA:586, occasional)
- BBS2: Bardet-Biedl syndrome (ORPHA:110, frequent)
- ABCB11: Intrahepatic cholestasis of pregnancy (ORPHA:69665, occasional)
- TLR7: Systemic lupus erythematosus (ORPHA:536, occasional)
- JMJD1C (jumonji domain containing 1C): 22q11.2 deletion syndrome (ORPHA:567, occasional)
- ELN: Williams syndrome (ORPHA:904, very frequent)
- CYP27A1: Cerebrotendinous xanthomatosis (ORPHA:909, occasional)
- RRM1: Autosomal recessive progressive external ophthalmoplegia (ORPHA:254886, occasional)
- MMP1: Autosomal recessive generalized dystrophic epidermolysis bullosa, severe form (ORPHA:79408, frequent)
- ARL6: Bardet-Biedl syndrome (ORPHA:110, frequent)
- WDR11 (WD repeat domain 11): Normosmic congenital hypogonadotropic hypogonadism (ORPHA:432, frequent)
- POLE: Familial colorectal cancer Type X (ORPHA:440437, frequent)
- IFT74: Bardet-Biedl syndrome (ORPHA:110, frequent)
- GABRA1: Childhood absence epilepsy (ORPHA:64280, occasional)
- CHRNA4: Sleep-related hypermotor epilepsy (ORPHA:98784, occasional)
- PMS1: Lynch syndrome (ORPHA:144, frequent)
- SPRY4: Normosmic congenital hypogonadotropic hypogonadism (ORPHA:432, frequent)
- BBS1: Bardet-Biedl syndrome (ORPHA:110, frequent)
- EMX2: Normosmic congenital hypogonadotropic hypogonadism (ORPHA:432, frequent)
- METTL27: Williams syndrome (ORPHA:904, very frequent)
- NCF1: Williams syndrome (ORPHA:904, very frequent)
- HTT: Huntington disease (ORPHA:399, frequent); Juvenile Huntington disease (ORPHA:248111, frequent); Huntington disease (OMIM:143100)
- TAC3: Normosmic congenital hypogonadotropic hypogonadism (ORPHA:432, frequent)
- IFT27: Bardet-Biedl syndrome (ORPHA:110, frequent)
- PPP2R2B: spinocerebellar ataxia type 12 (OMIM:604326)
- KISS1: Normosmic congenital hypogonadotropic hypogonadism (ORPHA:432, frequent)
- DAO: Amyotrophic lateral sclerosis (ORPHA:803, frequent)
- AOPEP (aminopeptidase O (putative)): dystonia 31 (OMIM:619565, 1/5)
- FKBP6: Williams syndrome (ORPHA:904, very frequent)
- KCNN4: Cystic fibrosis (ORPHA:586, occasional)
- LRP12: Amyotrophic lateral sclerosis (ORPHA:803, frequent)
- ATXN8OS: Spinocerebellar ataxia type 8 (ORPHA:98760, occasional); late-onset Parkinson disease (OMIM:168600)
- ABCB4: Intrahepatic cholestasis of pregnancy (ORPHA:69665, occasional)
- GIGYF2 (GRB10 interacting GYF protein 2): Hereditary late-onset Parkinson disease (ORPHA:411602, occasional)
- IRF5: Systemic lupus erythematosus (ORPHA:536, occasional)
- MT-TS1: MELAS (ORPHA:550, frequent); Mitochondrial DNA-related progressive external ophthalmoplegia (ORPHA:663, occasional)
- IFT172: Bardet-Biedl syndrome (ORPHA:110, frequent)
- MT-TQ: MELAS (ORPHA:550, frequent)
- PDGFB: basal ganglia calcification, idiopathic, 5 (OMIM:615483, 4/31); basal ganglia calcification, idiopathic, 1 (OMIM:213600)
- CBS: Homocystinuria due to cystathionine beta-synthase deficiency (ORPHA:394, occasional); classic homocystinuria (OMIM:236200)
- TAF15: Amyotrophic lateral sclerosis (ORPHA:803, frequent)
- GNAS: Cushing syndrome due to bilateral macronodular adrenocortical disease (ORPHA:189427, frequent); Pseudohypoparathyroidism type 1A (ORPHA:79443, occasional); Pseudohypoparathyroidism type 1C (ORPHA:79444, occasional); 2 more
- PSAP: Metachromatic leukodystrophy, adult form (ORPHA:309271, occasional); Parkinson disease 24, autosomal dominant, susceptibility to (OMIM:619491, 2/6)
- PIK3CA: Lynch syndrome (ORPHA:144, frequent)
- GTF2IRD2: Williams syndrome (ORPHA:904, very frequent)
- HLA-DQB1: celiac disease (OMIM:212750); inherited Creutzfeldt-Jakob disease (OMIM:123400); Narcolepsy type 1 (ORPHA:2073, occasional); 1 more
- TRHR: Resistance to thyrotropin-releasing hormone syndrome (ORPHA:99832, frequent)
- SERPINA1: Cystic fibrosis (ORPHA:586, occasional)
- XPR1: basal ganglia calcification, idiopathic, 1 (OMIM:213600); basal ganglia calcification, idiopathic, 6 (OMIM:616413)
- CFAP418: Bardet-Biedl syndrome (ORPHA:110, frequent)
- TGFBR2 (transforming growth factor beta receptor 2): Lynch syndrome (ORPHA:144, frequent)
- DCTN4 (dynactin subunit 4): Cystic fibrosis (ORPHA:586, occasional)
- TSC1: Tuberous sclerosis complex (ORPHA:805, frequent)
- TBC1D7: macrocephaly/megalencephaly syndrome, autosomal recessive (OMIM:248000)
- RELN: Epilepsy with auditory features (ORPHA:101046, very rare)
- IL10: Systemic lupus erythematosus (ORPHA:536, occasional)
- CTCF: CTCF-related neurodevelopmental disorder (OMIM:615502, 1/46)
- UNC13A (unc-13 homolog A): Amyotrophic lateral sclerosis (ORPHA:803, frequent)
- XK: XK-related neurodegenerative disease (OMIM:300842)
- EPM2A: Lafora disease (ORPHA:501, frequent)
- ITGAM: Systemic lupus erythematosus (ORPHA:536, occasional)
- C4A: Systemic lupus erythematosus (ORPHA:536, occasional)
- SYNJ1: Young-onset Parkinson disease (ORPHA:2828, frequent)
- EIF4G1: Hereditary late-onset Parkinson disease (ORPHA:411602, occasional)
- MEN1: Multiple endocrine neoplasia type 1 (ORPHA:652, occasional)
- SHH: Midline interhemispheric variant of holoprosencephaly (ORPHA:93926, frequent); Lobar holoprosencephaly (ORPHA:93924, frequent); Alobar holoprosencephaly (ORPHA:93925, frequent); 1 more
- USP8 (ubiquitin specific peptidase 8): Cushing disease (ORPHA:96253, occasional)
- NPAT: Familial colorectal cancer Type X (ORPHA:440437, frequent)
- HARS1: Usher syndrome type 3 (ORPHA:231183, occasional)
- ATP9A: neurodevelopmental disorder with poor growth and behavioral abnormalities (OMIM:620242, 1/3)
- SLC25A4: Autosomal dominant progressive external ophthalmoplegia (ORPHA:254892, occasional)
- TREX1: Retinal vasculopathy with cerebral leukoencephalopathy and systemic manifestations (ORPHA:247691, occasional); Systemic lupus erythematosus (ORPHA:536, occasional)
- TP53: Cushing disease (ORPHA:96253, occasional)
- MAN2B1: Alpha-mannosidosis, infantile form (ORPHA:309282, occasional); Alpha-mannosidosis, adult form (ORPHA:309288, occasional)
- KISS1R: Normosmic congenital hypogonadotropic hypogonadism (ORPHA:432, frequent)
- ABCA7: Alzheimer disease 9 (OMIM:608907)
- NPHP1: Bardet-Biedl syndrome (ORPHA:110, frequent)
- JAM2: basal ganglia calcification, idiopathic, 1 (OMIM:213600)
- NR3C1 (nuclear receptor subfamily 3 group C member 1): Cushing disease (ORPHA:96253, occasional)
- TAFAZZIN: Barth syndrome (ORPHA:111, occasional)
- MIF: Cystic fibrosis (ORPHA:586, occasional)
- GNRH1: Normosmic congenital hypogonadotropic hypogonadism (ORPHA:432, frequent)
- NODAL: Midline interhemispheric variant of holoprosencephaly (ORPHA:93926, frequent); Lobar holoprosencephaly (ORPHA:93924, frequent); Alobar holoprosencephaly (ORPHA:93925, frequent); 1 more
- ESPN (espin): Usher syndrome type 1 (ORPHA:231169, occasional)
- LRRC7: autosomal dominant intellectual developmental disorder 77 (OMIM:621415, 1/1)
- MUTYH: Familial colorectal cancer Type X (ORPHA:440437, frequent)
- CEP85L: lissencephaly 10 (OMIM:618873, 1/13)
- IGHG1: Systemic lupus erythematosus (ORPHA:536, occasional)
- DISP1: Midline interhemispheric variant of holoprosencephaly (ORPHA:93926, frequent); Lobar holoprosencephaly (ORPHA:93924, frequent); Alobar holoprosencephaly (ORPHA:93925, frequent); 1 more
- TCF4: Primary sclerosing cholangitis (ORPHA:171, occasional)
- BBIP1 (BBSome interacting protein 1): Bardet-Biedl syndrome (ORPHA:110, frequent)
- C1S: Periodontal Ehlers-Danlos syndrome (ORPHA:75392, occasional)
- OCRL (OCRL inositol polyphosphate-5-phosphatase): Oculocerebrorenal syndrome of Lowe (ORPHA:534, very frequent)
- FA2H: Fatty acid hydroxylase-associated neurodegeneration (ORPHA:329308, very rare)
- SPP1: Systemic lupus erythematosus (ORPHA:536, occasional)
- SRPX2: Self-limited epilepsy with centrotemporal spikes (ORPHA:1945, occasional)
- MLH1 (mutL homolog 1): Lynch syndrome (ORPHA:144, frequent)
- PTS: 6-pyruvoyl-tetrahydropterin synthase deficiency (ORPHA:13, occasional)
- MSH2: Lynch syndrome (ORPHA:144, frequent)
- BRCA2 (BRCA2 DNA repair associated): Familial colorectal cancer Type X (ORPHA:440437, frequent)
- TDO2: familial hypertryptophanemia (OMIM:600627)
- FGF14: Spinocerebellar ataxia type 27A (ORPHA:98764, occasional); spinocerebellar ataxia 27A (OMIM:193003, 2/14)
- TREM2: Amyotrophic lateral sclerosis (ORPHA:803, frequent); Progressive non-fluent aphasia (ORPHA:100070, frequent)
- USP48: Cushing disease (ORPHA:96253, occasional)
- LIMK1: Williams syndrome (ORPHA:904, very frequent)
- LRRK2: Young-onset Parkinson disease (ORPHA:2828, frequent); Hereditary late-onset Parkinson disease (ORPHA:411602, occasional)
- P4HA2: Giant cell arteritis (ORPHA:397, frequent)
- CRH: Sleep-related hypermotor epilepsy (ORPHA:98784, occasional)
- SOD1: Amyotrophic lateral sclerosis (ORPHA:803, frequent)
- CDKN1B: Multiple endocrine neoplasia type 1 (ORPHA:652, occasional)
- FLT4: congenital heart defects, multiple types, 7 (OMIM:618780, 4/9)
- C9orf72: frontotemporal dementia and/or amyotrophic lateral sclerosis 1 (OMIM:105550)
- COMT (catechol-O-methyltransferase): 22q11.2 deletion syndrome (ORPHA:567, occasional)
- PARK7: Young-onset Parkinson disease (ORPHA:2828, frequent)
- TBL2: Williams syndrome (ORPHA:904, very frequent)
- CLN6: ceroid lipofuscinosis, neuronal, 6B (Kufs type) (OMIM:204300)
- TSC2: Tuberous sclerosis complex (ORPHA:805, frequent)
- CTSF: neuronal ceroid lipofuscinosis 13 (OMIM:615362, 1/4)
- MT-CO3: MELAS (ORPHA:550, frequent)
- NR1H4: Intrahepatic cholestasis of pregnancy (ORPHA:69665, occasional)
- DNAJC30: Williams syndrome (ORPHA:904, very frequent)
- OPTN: Amyotrophic lateral sclerosis (ORPHA:803, frequent)
- HCRT: Narcolepsy type 1 (ORPHA:2073, occasional)
- RRM2B (ribonucleotide reductase regulatory TP53 inducible subunit M2B): progressive external ophthalmoplegia with mitochondrial DNA deletions, autosomal dominant 5 (OMIM:613077); Autosomal dominant progressive external ophthalmoplegia (ORPHA:254892, occasional)
- ATP2A2: Darier disease (ORPHA:218, occasional)
- AP2S1: familial hypocalciuric hypercalcemia 3 (OMIM:600740, occasional)
- GDAP2: spinocerebellar ataxia, autosomal recessive 27 (OMIM:618369, 1/2)
- PINK1: Young-onset Parkinson disease (ORPHA:2828, frequent); autosomal recessive early-onset Parkinson disease 6 (OMIM:605909)
- FMR1: Fragile X-associated tremor/ataxia syndrome (ORPHA:93256, frequent); fragile X-associated tremor/ataxia syndrome (OMIM:300623)
- AFG3L2: Spinocerebellar ataxia type 28 (ORPHA:101109, very rare); optic atrophy 12 (OMIM:618977, 1/23)
- DNASE1: Systemic lupus erythematosus (ORPHA:536, occasional)
- CCNF: Amyotrophic lateral sclerosis (ORPHA:803, frequent)
- CFAP410: Amyotrophic lateral sclerosis (ORPHA:803, frequent)
- ATP7B: Wilson disease (ORPHA:905, very frequent)
- TK2: Autosomal recessive progressive external ophthalmoplegia (ORPHA:254886, occasional)
- TMEM106B: Progressive non-fluent aphasia (ORPHA:100070, frequent)
- IMPDH2: Autosomal dominant dopa-responsive dystonia (ORPHA:98808, frequent)
- DNAJC5: ceroid lipofuscinosis, neuronal, 4 (Kufs type) (OMIM:162350, 1/1)
- ATXN8: Spinocerebellar ataxia type 8 (ORPHA:98760, occasional)
- CHD8: intellectual developmental disorder with autism and macrocephaly (OMIM:615032, 2/24)
- MPV17: mitochondrial DNA depletion syndrome 6 (hepatocerebral type) (OMIM:256810, 1/1)
- PRKCG: spinocerebellar ataxia type 14 (OMIM:605361)
- FCGR3B: Systemic lupus erythematosus (ORPHA:536, occasional)
- CARS1: microcephaly, developmental delay, and brittle hair syndrome (OMIM:618891, 1/4)
- BBS4: Bardet-Biedl syndrome (ORPHA:110, frequent)
- CEP290: Bardet-Biedl syndrome (ORPHA:110, frequent)
- STAT4: Systemic lupus erythematosus (ORPHA:536, occasional)
- CLIP2: Williams syndrome (ORPHA:904, very frequent)
- BBS5: Bardet-Biedl syndrome (ORPHA:110, frequent)
- ARHGEF15: brain small vessel disease 5 with osteoporosis (OMIM:621331, 1/1)
- SDCCAG8: Bardet-Biedl syndrome (ORPHA:110, frequent)
- CEP78: Usher syndrome type 3 (ORPHA:231183, occasional)
- LZTFL1: Bardet-Biedl syndrome (ORPHA:110, frequent)
- ATM: Familial colorectal cancer Type X (ORPHA:440437, frequent)
- CISD2: Wolfram syndrome 2 (OMIM:604928)
- ZNF365: Narcolepsy type 1 (ORPHA:2073, occasional)
- SLC7A6OS: epilepsy, progressive myoclonic, 12 (OMIM:619191, 2/6)
- CACNA1I: neurodevelopmental disorder with speech impairment and with or without seizures (OMIM:620114, 1/6)
- EPCAM: Lynch syndrome (ORPHA:144, frequent)
- UFD1: 22q11.2 deletion syndrome (ORPHA:567, occasional)
- CLCA4: Cystic fibrosis (ORPHA:586, occasional)
- SLC6A14: Cystic fibrosis (ORPHA:586, occasional)
- TNFSF4: Systemic lupus erythematosus (ORPHA:536, occasional); Narcolepsy type 1 (ORPHA:2073, occasional)
- PTCH1: Midline interhemispheric variant of holoprosencephaly (ORPHA:93926, frequent); Lobar holoprosencephaly (ORPHA:93924, frequent); Alobar holoprosencephaly (ORPHA:93925, frequent); 1 more
- PODXL: Young-onset Parkinson disease (ORPHA:2828, frequent)
- SCLT1: Bardet-Biedl syndrome (ORPHA:110, frequent)
- CACNA1G: Spinocerebellar ataxia type 42 (ORPHA:458803, frequent); spinocerebellar ataxia type 42 (OMIM:616795, 13/25)
- GLA: Fabry disease (ORPHA:324, occasional)
- MYO7A (myosin VIIA): Usher syndrome type 2 (ORPHA:231178, occasional); Usher syndrome type 1 (ORPHA:231169, occasional)
- PRKN: Young-onset Parkinson disease (ORPHA:2828, frequent)
- PANK2: pantothenate kinase-associated neurodegeneration (OMIM:234200, 1/17); Atypical pantothenate kinase-associated neurodegeneration (ORPHA:216873, frequent)
- PDE11A: pigmented nodular adrenocortical disease, primary, 2 (OMIM:610475)
- MT-TS2: MELAS (ORPHA:550, frequent); Usher syndrome type 3 (ORPHA:231183, occasional)
- TRIM32: Bardet-Biedl syndrome (ORPHA:110, frequent)
- CEP19: Bardet-Biedl syndrome (ORPHA:110, frequent)
- GRN: Progressive non-fluent aphasia (ORPHA:100070, frequent)
- LAMB1: adult-onset leukoencephalopathy without lacunae (OMIM:621424, 1/1)
- FRYL: Pan-Chung-Bellen syndrome (OMIM:621049, 1/1)
- KCTD17 (potassium channel tetramerization domain containing 17): myoclonic dystonia 26 (OMIM:616398, 1/8); Myoclonus-dystonia syndrome (ORPHA:36899, frequent)
- MAPK1: Distal 22q11.2 microdeletion syndrome (ORPHA:261330, occasional)
- SNCAIP: late-onset Parkinson disease (OMIM:168600)
- UCHL1: Young-onset Parkinson disease (ORPHA:2828, frequent)
- LGI1: Epilepsy with auditory features (ORPHA:101046, very rare)
- KDM1A (lysine demethylase 1A): Cushing syndrome due to bilateral macronodular adrenocortical disease (ORPHA:189427, frequent)
- NSMF: Normosmic congenital hypogonadotropic hypogonadism (ORPHA:432, frequent)
- ARVCF: 22q11.2 deletion syndrome (ORPHA:567, occasional)
- CRKL (CRK like proto-oncogene, adaptor protein): Distal 22q11.2 microdeletion syndrome (ORPHA:261330, occasional)
- GTF2I: Williams syndrome (ORPHA:904, very frequent)
- CHRNA2 (cholinergic receptor nicotinic alpha 2 subunit): Sleep-related hypermotor epilepsy (ORPHA:98784, occasional)
- PRPH: Amyotrophic lateral sclerosis (ORPHA:803, frequent)
- COL7A1: Autosomal recessive generalized dystrophic epidermolysis bullosa, severe form (ORPHA:79408, frequent); Autosomal recessive generalized dystrophic epidermolysis bullosa, intermediate form (ORPHA:89842, occasional)
- PTPA: Parkinson's disease 25 (OMIM:620482, 1/4)
- IFNG: Tuberous sclerosis complex (ORPHA:805, frequent)
- MSTO1: mitochondrial myopathy-cerebellar ataxia-pigmentary retinopathy syndrome (OMIM:617675); Mitochondrial myopathy-cerebellar ataxia-pigmentary retinopathy syndrome (ORPHA:502423, frequent)
- BMPR1A: Familial colorectal cancer Type X (ORPHA:440437, frequent)
- HLA-DRB1: Giant cell arteritis (ORPHA:397, frequent); Systemic lupus erythematosus (ORPHA:536, occasional); Narcolepsy type 1 (ORPHA:2073, occasional); 1 more
- MT-TL2: Mitochondrial DNA-related progressive external ophthalmoplegia (ORPHA:663, occasional)
- TET3: Beck-Fahrner syndrome (OMIM:618798, 1/6)
- RAB3A: Spinocerebellar ataxia 52 (OMIM:621535, 2/2)
- NEFH: Amyotrophic lateral sclerosis (ORPHA:803, frequent)
- SPR (sepiapterin reductase): dopa-responsive dystonia due to sepiapterin reductase deficiency (OMIM:612716, 1/2)
- UBQLN2: Amyotrophic lateral sclerosis (ORPHA:803, frequent)
- ADH1C: late-onset Parkinson disease (OMIM:168600)
- GABRG2: Childhood absence epilepsy (ORPHA:64280, occasional); Self-limited epilepsy with centrotemporal spikes (ORPHA:1945, occasional)
- SLC26A9: Cystic fibrosis (ORPHA:586, occasional)
- HTR2A: major depressive disorder (OMIM:608516); obsessive-compulsive disorder (OMIM:164230)
- PLA2G6: PLA2G6-related neurodegeneration, adult-onset (ORPHA:199351, occasional); autosomal recessive Parkinson disease 14 (OMIM:612953, 1/2)
- TGFB1: Cystic fibrosis (ORPHA:586, occasional)
- POLG: sensory ataxic neuropathy, dysarthria, and ophthalmoparesis (OMIM:607459, 1/7); Autosomal dominant progressive external ophthalmoplegia (ORPHA:254892, occasional); progressive external ophthalmoplegia with mitochondrial DNA deletions, autosomal recessive 1 (OMIM:258450); 4 more
- GLE1: Amyotrophic lateral sclerosis (ORPHA:803, frequent)
- ALDH4A1: Hyperprolinemia type 2 (ORPHA:79101, occasional)
- PRNP: Inherited Creutzfeldt-Jakob disease (ORPHA:282166, frequent); Huntington disease-like 1 (OMIM:603218); Fatal familial insomnia (ORPHA:466, frequent); 4 more
- MEFV: Familial Mediterranean fever (ORPHA:342, occasional)
- AARS2: leukoencephalopathy, progressive, with ovarian failure (OMIM:615889, 3/6)
- C4B: Systemic lupus erythematosus (ORPHA:536, occasional)
- WFS1: Wolfram-like syndrome (OMIM:614296); Wolfram-like syndrome (ORPHA:411590, very frequent)
- ADGRV1: Usher syndrome type 2 (ORPHA:231178, occasional)
- WHRN (whirlin): Usher syndrome type 2 (ORPHA:231178, occasional)
- PPT1: neuronal ceroid lipofuscinosis 1 (OMIM:256730)
- AIP: Acromegaly (ORPHA:963, frequent)
- SDHA: neurodegeneration with ataxia and late-onset optic atrophy (OMIM:619259, 1/3)
- CHRNB2: Sleep-related hypermotor epilepsy (ORPHA:98784, occasional)
- BRAF: Cushing disease (ORPHA:96253, occasional)
- FDXR: multiple mitochondrial dysfunctions syndrome 9B (OMIM:620887, 3/3)
- BANK1: Systemic lupus erythematosus (ORPHA:536, occasional)
- RPS6KC1: neurodevelopmental disorder with spasticity, thin corpus callosum, and decreased brain white matter (OMIM:621460, 1/12)
- USH2A: Usher syndrome type 2 (ORPHA:231178, occasional)
- MKS1: Bardet-Biedl syndrome (ORPHA:110, frequent)
- BAZ1B: Williams syndrome (ORPHA:904, very frequent)
- GALT: Classic galactosemia (ORPHA:79239, occasional)
- IRF4: Whipple disease (ORPHA:3452, very frequent)
- NIT1: brain small vessel disease 4 (OMIM:621313, 1/6)
- NAA60 (N-alpha-acetyltransferase 60, NatF catalytic subunit): basal ganglia calcification, idiopathic, 1 (OMIM:213600); basal ganglia calcification, idiopathic, 9, autosomal recessive (OMIM:620786, 1/10)
- MT-ND4: MELAS (ORPHA:550, frequent)
- ERBB4: Amyotrophic lateral sclerosis (ORPHA:803, frequent)
- DRD2: Myoclonus-dystonia syndrome (ORPHA:36899, frequent)
- PCDH15: Usher syndrome type 1 (ORPHA:231169, occasional)
- TGIF1 (TGFB induced factor homeobox 1): Midline interhemispheric variant of holoprosencephaly (ORPHA:93926, frequent); Lobar holoprosencephaly (ORPHA:93924, frequent); Alobar holoprosencephaly (ORPHA:93925, frequent); 1 more
- BUD23: Williams syndrome (ORPHA:904, very frequent)
- STAG2: Alobar holoprosencephaly (ORPHA:93925, frequent); Semilobar holoprosencephaly (ORPHA:220386, frequent)
- WARS2: parkinsonism-dystonia 3, childhood-onset (OMIM:619738, 2/6)
- PAH (phenylalanine hydroxylase): phenylketonuria (OMIM:261600)
- VPS13C (vacuolar protein sorting 13 homolog C): Young-onset Parkinson disease (ORPHA:2828, frequent); autosomal recessive early-onset Parkinson disease 23 (OMIM:616840, 1/3)

Identifier: HP:0000716
Synonyms: Depressive episode; Depressivity
Parent terms: is a Abnormal diminished volition; is a Abnormal emotional state
